MELK (maternal embryonic leucine zipper kinase)
Homo sapiens, KEA3, HIPPIE library

Content: binding partners from HIPPIE

Interacting proteins (60):
AGAP1, ANKRD34A, BABAM1, CBY1, CD79B, CDC25B, CDC5L, CDK16, CGN, DCLK1, DENND1A, DENND4C, EIF2S1, EIF4E2, FAM110A, FAM110B, FAM53C, GIGYF1, H1-5, H2BC21, HAVCR2, HDAC4, IL13RA2, KCTD3, KIF13B,
KSR1, LIMA1, LMNB1, LRFN1, MAGI1, MAPKAP1, MAST3, MBP, MELK, MKI67, MLST8, P4HA2, PCDHGA5, PLAUR, PPM1H, PPP1R8, PRG2, PROZ, RAB3IP, RHPN1, RTKN, SF3B1, SH3PXD2A, SIPA1L1, SNX21,
SPACA1, SRGAP2, SRSF12, STK16, SYDE1, TESK2, USP21, ZNF622, ZNF638, ZNG1A
